Organism: Escherichia coli K-12
Source: Gene Ontology annotations
Aspect: molecular function
Evidence codes: IBA biological aspect of ancestor; IDA direct assay; IEA electronic annotation; NAS non-traceable author statement

Genes annotated directly (1):
- gcvP (glycine decarboxylase): enables, IDA PMID:8375392; IEA; IBA

Complexes and other annotated entities (1):
- Glycine cleavage system complex: enables, NAS PMID:8375392

GO term: glycine dehydrogenase (decarboxylating) activity
Catalysis of the reaction: N(6)-[(R)-lipoyl]-L-lysyl-[glycine-cleavage complex H protein] + glycine + H+ = N(6)-[(R)-S(8)-aminomethyldihydrolipoyl]-L-lysyl-[glycine-cleavage complex H protein] + CO2.
Identifier: GO:0004375
Parent terms: is a oxidoreductase activity, acting on the CH-NH2 group of donors, disulfide as acceptor
